Relations of Homo sapiens CBX8 in MSigDB transcription factor motif sets, through Pathway Commons

CBX8 has its expression controlled by ATF1; ATF2; ATF3; CREB1; DDIT3; E4F1; ELK1; GABPA; GABPB1; GABPB2; HIF1A; JUN; LEF1; MAF; MAX; MAZ; MYC; MYOD1; PAX2; PAX3; PAX4; RFX1; RREB1; SPI1; TCF3.
CBX8 has its expression controlled by ZEB1.